# Darunavir

Organism: Homo sapiens
Source: DSigDB
Evidence: text mining of abstracts

Genes named with it (15):
- HLP (hyperkeratosis lenticularis perstans): PMID 20930421, 23970582, 24798279, 20206566, 24252529, 20686242
- CD4 (CD4 molecule): PMID 22549499, 23315674, 23477545, 21351854, 23372114, 21182346
- KALRN (kalirin RhoGEF kinase): PMID 21187353, 20160633, 20367279, 20974573, 24715982, 21041921
- CCR5 (C-C motif chemokine receptor 5): PMID 23731330, 24580801, 20696631, 21888444, 22007990, 22678730
- NFKBIL1 (NFKB inhibitor like 1): PMID 22174437, 22174437, 20102298, 20102298, 20817741
- PER2 (period circadian regulator 2): PMID 21926632, 20386076, 23364475, 21555764, 23303112
- NLRP2 (NLR family pyrin domain containing 2): PMID 24130871, 23134626, 22997147, 21314993, 24021289, 22044854
- CYP2B6 (cytochrome P450 family 2 subfamily B member 6): PMID 23360470, 24274355, 23111422, 23441978, 20861742
- CYGB (cytoglobin): PMID 24343782, 24825411, 22594781, 23111422, 22550269, 23441978
- SLCO1A2 (solute carrier organic anion transporter family member 1A2): PMID 20102298, 22555164, 22555164, 20014428, 21838705
- BBS9 (Bardet-Biedl syndrome 9): PMID 21788160, 23097581, 24587725, 24996069, 20427248
- INS (insulin): PMID 21612545, 23195671, 23440570, 22739393, 22293506, 21225019
- PR@: PMID 24738918, 23590295, 22587384, 20136635, 22242794, 22621689
- CDT1 (chromatin licensing and DNA replication factor 1): PMID 21138349, 23707228, 23707228, 20551242, 20551242, 21104925
- CYP2C8 (cytochrome P450 family 2 subfamily C member 8): PMID 22288567, 23111422, 23441978, 23441978, 20978219, 20169036
